# thrombophilia

Organism: Drosophila melanogaster
Source: Alliance of Genome Resources disease annotations
Evidence codes: IEA electronic annotation

A blood coagulation disease that is characterized by an increased tendency to form clots.

Associated genes (7):
- CG13744 (uncharacterized protein): implicated via orthology, IEA based on PLG (Hsa)
- CG34355 (uncharacterized protein): implicated via orthology, IEA based on Thbd (Mmu)
- CG7560 (uncharacterized protein): implicated via orthology, IEA based on MTHFR (Hsa)
- CG9095 (uncharacterized protein): marker via orthology, IEA based on CD46 (Hsa)
- knk (knickkopf): implicated via orthology, IEA based on Thbd (Mmu)
- Spn28Dc (Serpin 28Dc): implicated via orthology, IEA based on SERPINA10 (Hsa)
- Spn77Ba (Serpin 77Ba): implicated via orthology, IEA based on SERPINA10 (Hsa)

Further genes annotated to more specific terms (20):
CG13748, CG43366, nec, Snmp1, Snmp2, Spn27A, Spn28B, Spn28Da, Spn28Db, Spn28F, Spn31A, Spn38F, Spn42Dd, Spn43Aa, Spn47C, Spn53F, Spn85F, Spn88Ea, Spn88Eb, Tg

Identifier: DOID:2452
Synonyms: hypercoagulabilities; hypercoagulability; hypercoagulability state; thrombophilias
Parent terms: is a blood coagulation disease
Child terms with annotated genes: heparin cofactor II deficiency (2); thrombophilia due to thrombin defect (2); thrombophilia due to thrombomodulin defect (2); thrombotic thrombocytopenic purpura (2); disseminated intravascular coagulation (19); antithrombin III deficiency (14); protein C deficiency (1)
